Organism: Mus musculus
Source: Enrichr library MGI Mammalian Phenotype 2017
Set type: genes associated with a phenotype

Genes (42):
Abcc4, Akap13, Alox15, Bcl3, Ctsd, Cxcl13, Dlk1, Eps15, Fen1, Foxp3, Gnb1l, Gpc3, HLA-DQB1, Ighm, Inca1, Lta, Ltb, Ltbr, Ly6a, Lyn, Map3k14, Mark2, Mfge8, Mir146, Mybl1,
Nfkb2, Nkx2-3, Npm1, Picalm, Ppt2, Prkcz, Rel, Rras2, Sfn, Sharpin, Slc4a4, Spib, Stk4, Tcirg1, Tle4, Tnf, Tnfsf11

Gene set: MP:0008470 abnormal spleen B cell follicle morphology
